Transcription factor: Hand2 (heart and neural crest derivatives expressed 2)
Species: Mus musculus
Database: UniBind robust binding sites
Method: ChIP-seq peaks with a well-placed motif match, within 1000 bases of a transcription start site; from most of the collection's experiments

Genes with a site, most supported first (345):
Sulf1 Gm38319 Kcnq5 Nck2 Gm18303 Gm37535 Gm28323 Btf3-ps17 Nif3l1 Gm37061 Gm29113 Cyp27a1 Prkag3 Des Gm6189 Mir8096 Gm38365 Drc11 4930434B07Rik Gm38277 ENSMUSG00000098368 Gm28466 Tnnt2 Gm15479 1700040K01Rik
ENSMUSG00000103971 Mir199a-2 Dnm3os Gm26685 Usf1 Ackr1 ENSMUSG00000102922 ENSMUSG00000094807 ENSMUSG00000102915 Sertad4 Adgb Pde7b Lims1 Ank3 Ggt5 Gm22871 Gm22394 Gna15 Gm47697 Gm37908 Gm47081 Tmcc3os Gm29685 D630029K05Rik Rbms2
Gm11961 ENSMUSG00000104783 Nsg2 ENSMUSG00000073052 Timd6 Gm12180 ENSMUSG00000085551 Specc1 ENSMUSG00000087058 Efnb3 9230020A06Rik Ccl2 Tubd1 Rps6kb1 ENSMUSG00000095969 Igfbp4 Pecam1 1700092K14Rik Mir6387 Gm47733 ENSMUSG00000088937 Hbp1 Lsmem1 Gm17056 Gm10465
4732487G21Rik Gm48101 Gm22004 Zc3h14 Dglucy Asb2 Gm48890 Gm48871 Zkscan3 H4c9 Gm11382 Gm47065 Gm47076 ENSMUSG00000100022 A330048O09Rik Gm47359 Ctla2b Gm49392 Ctla2a Gm49391 Gm48568 Smn1 ENSMUSG00000114846 Adamts6 Gm48876
Fhit ENSMUSG00000089785 Dusp29 Arhgef3 Gm49616 Cacna1d ENSMUSG00000115120 Trav11n Ppp1r3e Fitm1 Gm15932 Cideb 1700108F19Rik Gm49199 ENSMUSG00000097452 Gm25628 Gm17140 Mief1 1810021B22Rik Adcy6 Naa60 ENSMUSG00000116324 Klhl6 AU015336 AV205837
Gm25848 Gm49226 Hunk Rcan1 ENSMUSG00000098983 Sh3bgr Gm49809 Gm49959 Lix1 Gm5092 Zfp945 Gm36199 ENSMUSG00000013562 H2-DMa Gm17080 Bicral Zfp119a Zfp959 Lpin2 ENSMUSG00000090168 Ltbp1 Slc8a1 Gm54542 Gm7400 Svil
Mapre2 ENSMUSG00000084472 ENSMUSG00000097363 ENSMUSG00000089529 Mcc A930012L18Rik ENSMUSG00000118240 Dctn4 Synpo Camk2a Alpk2 Spire1 ENSMUSG00000117891 Gm50126 ENSMUSG00000118311 Rab3il1 Tjp2 Acta2 ENSMUSG00000114796 ENSMUSG00000118040 Cacnb2 Etl4 Adamts13 Slc25a25 AI182371
Gm35202 Gm13574 Csrnp3 Gm13663 Rapgef4 Ccdc141 Pde1a Tfpi Ptprj ENSMUSG00000085471 Actc1dt Gm36979 Zfp106 A530006G24Rik Id1 ENSMUSG00000088226 Gm11476 Zbtb46 Gm19175 Gm37123 Il2 Gm24503 ENSMUSG00000103012 ENSMUSG00000103513 Schip1
Il12a Sh3d19 S100a3 Anxa9 Ctsk Gm22505 Olfml3 ENSMUSG00000104835 ENSMUSG00000074344 ENSMUSG00000105944 Gstm2 Lrrc39 Gm42892 ENSMUSG00000106455 Gm4610 Ndst3 Adh6b Bmpr1b ENSMUSG00000106515 ENSMUSG00000086708 Runx1t1 ENSMUSG00000086017 Rusc2 ENSMUSG00000084144 Gm12655
Pde4b Gm12731 Macf1 Wasf2 ENSMUSG00000083241 Arid1a ENSMUSG00000090057 Gm42676 Lrrc17 ENSMUSG00000089475 Gm43611 Ost4 Emilin1 H2af-ps1 Gm20052 Gm43020 Gm43101 Gm43100 ENSMUSG00000088949 Gm35394 Slc10a6 Gbp9 ENSMUSG00000106554 Gm42797 Gm13838
Gm42930 Acad12 Vps37b 1700081B01Rik Nxpe5 Zfp68 Gm42815 Gm43150 Gm15997 Pds5b 1700019G24Rik Garin1b Gm43154 Akr1b1 Igkv8-18 Gm44417 Gm44414 Gm44178 Cacna1c Gm44148 Fgf23 ENSMUSG00000108196 Ptpro Pik3c2g Rep15
Gng8 ENSMUSG00000108671 Gm45114 Akt2 Tshz3 ENSMUSG00000108861 Tmc3 Gm39043 E230029C05Rik Gm44860 Thap12 ENSMUSG00000086477 ENSMUSG00000109002 Or52x1 Dennd2b Tead1 Ldaf1 ENSMUSG00000109445 Sgf29 2510046G10Rik Krtap5-20 Krtap5-1 ENSMUSG00000109258 Plat Mir486
Mir3107 ENSMUSG00000110345 Gm38414 Dlc1 B430010I23Rik 2810404M03Rik Lrp2bp Hdnr Cbr4 Nat3 Nwd1 Gm45288 Gypa ENSMUSG00000084895 Mylk3 Adcy7 Crnde ENSMUSG00000102271 Cmtr2 Bcar1 Cibar2 A330074K22Rik ENSMUSG00000097812 ENSMUSG00000110656 Or8b12b
Gm16096 Gm48710 Gm23407 Man2c1 Man2c1os ENSMUSG00000111180 Lipc Gm37871 Slc9a9 Gm47803 Gm37962 ENSMUSG00000084539 Chst7 Cul4b Igsf1 Arhgef6 Klhl4 ENSMUSG00000065943 ENSMUSG00000080394 Gm23786
